Organism: Arabidopsis thaliana
Source: Gene Ontology annotations
Aspect: molecular function
Evidence codes: IBA biological aspect of ancestor; IDA direct assay; IEA electronic annotation

Genes annotated directly (2):
- AT4G04340 (ERD (early-responsive to dehydration stress) family protein): enables, IDA PMID:25162526; IEA; IBA
- AT4G22120 (ERD (early-responsive to dehydration stress) family protein): enables, IDA PMID:24503647; IEA; IBA

Genes annotated directly: enables, IEA; IBA (13):
AT1G10090, AT1G11960, AT1G32090, AT1G62320, AT1G69450, AT3G21620, AT3G54510, AT4G02900, AT4G15430, AT4G35870, ERD4, HYP1, RXW8

Further genes annotated to more specific terms (1):
- KCO1 (Outward rectifying potassium channel protein)

GO term: calcium-activated cation channel activity
Enables the transmembrane transfer of an inorganic cation by a channel that opens when a calcium cation has been bound by the channel complex or one of its constituent parts.
Identifier: GO:0005227
Synonyms: calcium activated cation channel activity
Parent terms: is a monoatomic ion-gated channel activity; is a ligand-gated monoatomic cation channel activity
Child terms with annotated genes: calcium-activated potassium channel activity (1)
